# lipofuscinosis

Organism: Rattus norvegicus
Source: Rat Genome Database, Mammalian Phenotype annotations

accumulation of intracellular autofluorescent material, in the form of brownish fatty pigment, in lysosomes as a normal part of senescence or aging

Genes whose perturbation gives this phenotype (1):
- Cryba1 (crystallin, beta A1): PMID:21266465

Identifier: MP:0008842
Parent terms: is a pigmentation phenotype
